SPDEF (SAM pointed domain containing ETS transcription factor)
Homo sapiens, ChEA3 tissue library, adipose

Content: genes co-expressed with the factor in samples of this tissue

Co-expressed genes (300):
SCGB1D2, SCGB2A2, LRRC26, OBP2B, MUCL1, AGR2, GKN2, TFF1, TFF2, PGA3, GKN1, ATP4B, CBLIF, PGA4, LIPF, PSCA, PGC, PHGR1, MTATP8P1, KRT20, PGA5, ARL14, DCD, MT1F, MT1JP,
CAPN8, CRISP3, ATP4A, ARHGAP40, PIP, AMN, CTSE, IHH, KCNE2, SOSTDC1, FA2H, PDILT, SLC13A2, CLDN8, ODAM, FXYD3, SOCS1, MT1M, B4GALNT3, SMIM24, PIM3, MUC5AC, ATP6V0A4, ZC3H3, SLC44A4,
B3GNT3, PTP4A3, TUSC1, IGFALS, GNB2, CDK2AP2, UBALD1, ZG16B, TMUB1, CA2, IL20, MT1G, GPT, IER2, SPSB3, EMD, SYCE1L, SF3A2, GET4, TELO2, PAXX, LHFPL7, CAPN9, H1-10, OTC,
RALY, PIM1, NKX2-3, FOXI1, RP11-481K16.2, MOSPD3, GADD45B, GTPBP6, ATP6V1B1, C1QTNF12, MT1E, SDR39U1, TNFRSF6B, SIVA1, MOB2, SACK1E, GPAA1, C7orf33, UBE2J2, MBD3L1, RP11-331N16.1, NDUFS5P6, AGGF1P5, PIGQ, RFNG,
SLC2A4RG, RP1-305B16.3, RP11-429O2.1, CHMP1A, TNIP2, TRMT61A, WI2-2334D6.1, CALM1P2, FBXL6, TMEM259, SSBP4, TBC1D3E, JUND, CTD-2224J9.4, RAB11B, SLC25A6, RBM42, PMM1, PUF60, RNF208, RP13-26D14.2, NFKBIB, SELENOH, AC007383.6, MRPL38,
ACD, ALG1L8P, CDC42EP4, PPP1R16A, LRRC10B, AC009474.2, ZNF598, EEFSEC, RP11-804M7.2, CCDC124, MDFI, MRPL12, SNRPA, ADAM6, RPL8, IDUA, UCKL1, RP11-116O11.2, KIFC2, MSI1, HSPB1, CTD-2521M24.10, RP11-474O21.2, SCGB2A1, SRF,
SLC2A7, DIO3, MAP1LC3A, RP13-228J13.9, XXBAC-BPG118E17.10, FPGS, NHERF2, RHOT2, AQP5, RPL26P31, NR1H2, C1orf35, C2CD4C, TRIR, IMPDH1, ZDHHC8, ZNF865, COASY, CDC37, AC003045.1, CLDN5, IKBKG, SH2B2, ARHGDIA, RPS6P21,
CKB, ARF1, ZGPAT, RPLP1, AIP, CD320, AC103564.6, LIME1, ENTPD8, AC006011.4, ARF5, NT5C, SSNA1, SHKBP1, MZT2B, SIGIRR, RP11-220D10.1, GIPC1, TCEA2, LZTS2, GADD45A, SPRR1A, SLC75A1, RP11-93O17.1, FRS3,
TSPAN8, SLC7A10, SH3GLB2, IFNL3P1, FAM234A, RP1-276J11.2, GNG5, CFAP144P2, NOXA1, RP3-412A9.15, ZNF513, HMGB1P36, MTND4LP5, CENPB, RRAS, SERF2, SLC52A3, AGPAT2, HMX3, ECI1, TM4SF5, BAD, TSPAN4, FAU, ARL6IP4,
PMF1, GAS2L1, HMG20B, MT1H, BCAP31P2, RP11-106J23.1, CCDC12, CHTF18, STRN4, TRABD, UBA52P6, RNF126, ABHD17A, ATP5IF1, TLNRD1, ZFPL1, CDC42EP2, NOC4L, RTL8A, RING1, CDPF1, ZDHHC19, RNPS1, LMF2, ZNF467,
SMDT1, RPL21P120, SNRPB, UBXN6, RP11-329N22.2, DOHH, ETV2, RP11-15H20.2, RP11-331F4.1, SLC22A9, DPP7, RNPEPL1, VPS28, ARHGEF4, C1QTNF4, ARL2, PIDD1, STK25, ZNF524, TUBB4B, LGALS4, PNKD, ATP5F1D, MAD2L2, ZNF768,
SPRR3, TNK2, PNPLA2, CSNK1E, MED25, HLX, GFUS, MACROD1, RPS28, AGAP3, RDH12, VWA1, RPLP2, TRAPPC6A, CIAO2B, TBCB, NPDC1, DXO, DUS1L, ZNF511, C11orf68, RP11-305M3.2, CPTP, RTL8C, NELFB
